Organism: Homo sapiens
Source: TransmiR v3, ChIP-seq

Level 1: binding at a predicted promoter (224):
hsa-let-7a-3, hsa-let-7b, hsa-mir-10392, hsa-mir-10393, hsa-mir-10394, hsa-mir-10395, hsa-mir-10396a, hsa-mir-10397, hsa-mir-10398, hsa-mir-10399, hsa-mir-10522, hsa-mir-10526, hsa-mir-11401, hsa-mir-1179, hsa-mir-1184-1, hsa-mir-1184-2, hsa-mir-1205, hsa-mir-1206, hsa-mir-1207, hsa-mir-12115, hsa-mir-12119, hsa-mir-12122, hsa-mir-12127, hsa-mir-12130, hsa-mir-12132,
hsa-mir-12133, hsa-mir-1225, hsa-mir-1233-1, hsa-mir-1234, hsa-mir-1244-1, hsa-mir-1252, hsa-mir-125b-1, hsa-mir-1271, hsa-mir-128-1, hsa-mir-1285-2, hsa-mir-129-2, hsa-mir-1290, hsa-mir-1294, hsa-mir-1302-10, hsa-mir-1302-2, hsa-mir-1302-3, hsa-mir-1302-9, hsa-mir-132, hsa-mir-141, hsa-mir-144, hsa-mir-146b, hsa-mir-1470, hsa-mir-1538, hsa-mir-15a, hsa-mir-16-1,
hsa-mir-181a-2, hsa-mir-181b-2, hsa-mir-1843, hsa-mir-190a, hsa-mir-197, hsa-mir-200c, hsa-mir-2052, hsa-mir-21, hsa-mir-212, hsa-mir-219a-1, hsa-mir-2355, hsa-mir-23b, hsa-mir-24-1, hsa-mir-2467, hsa-mir-26b, hsa-mir-27b, hsa-mir-2861, hsa-mir-29b-2, hsa-mir-29c, hsa-mir-3124, hsa-mir-3134, hsa-mir-3143, hsa-mir-3159, hsa-mir-3171, hsa-mir-3174,
hsa-mir-3180-1, hsa-mir-3180-2, hsa-mir-3180-3, hsa-mir-3180-4, hsa-mir-3180-5, hsa-mir-3184, hsa-mir-3200, hsa-mir-3202-1, hsa-mir-3609, hsa-mir-3613, hsa-mir-3619, hsa-mir-3648-2, hsa-mir-3649, hsa-mir-3650, hsa-mir-3661, hsa-mir-3678, hsa-mir-374a, hsa-mir-374b, hsa-mir-378a, hsa-mir-3913-1, hsa-mir-3913-2, hsa-mir-3915, hsa-mir-3919, hsa-mir-3921, hsa-mir-3928,
hsa-mir-3940, hsa-mir-3960, hsa-mir-421, hsa-mir-4256, hsa-mir-4322, hsa-mir-4440, hsa-mir-4441, hsa-mir-4442, hsa-mir-4446, hsa-mir-4466, hsa-mir-4486, hsa-mir-4496, hsa-mir-4508, hsa-mir-4514, hsa-mir-4516, hsa-mir-451a, hsa-mir-4520-2, hsa-mir-4522, hsa-mir-4637, hsa-mir-4638, hsa-mir-4640, hsa-mir-4645, hsa-mir-4659b, hsa-mir-4660, hsa-mir-4665,
hsa-mir-4667, hsa-mir-4671, hsa-mir-4674, hsa-mir-4678, hsa-mir-4680, hsa-mir-4690, hsa-mir-4695, hsa-mir-4709, hsa-mir-4710, hsa-mir-4712, hsa-mir-4713, hsa-mir-4716, hsa-mir-4726, hsa-mir-4728, hsa-mir-4732, hsa-mir-4733, hsa-mir-4734, hsa-mir-4737, hsa-mir-4746, hsa-mir-4754, hsa-mir-4755, hsa-mir-4757, hsa-mir-4763, hsa-mir-4767, hsa-mir-4785,
hsa-mir-4803, hsa-mir-5004, hsa-mir-5087, hsa-mir-5188, hsa-mir-5194, hsa-mir-545, hsa-mir-548ae-1, hsa-mir-548f-3, hsa-mir-548f-5, hsa-mir-548n, hsa-mir-548v, hsa-mir-548x, hsa-mir-5584, hsa-mir-563, hsa-mir-568, hsa-mir-5688, hsa-mir-5690, hsa-mir-5692c-2, hsa-mir-5693, hsa-mir-5696, hsa-mir-5698, hsa-mir-5703, hsa-mir-5787, hsa-mir-604, hsa-mir-6073,
hsa-mir-6077, hsa-mir-6081, hsa-mir-6089-1, hsa-mir-6090, hsa-mir-6129, hsa-mir-6131, hsa-mir-6132, hsa-mir-615, hsa-mir-629, hsa-mir-639, hsa-mir-649, hsa-mir-6504, hsa-mir-651, hsa-mir-6511a-2, hsa-mir-6513, hsa-mir-6529, hsa-mir-658, hsa-mir-661, hsa-mir-670, hsa-mir-6720, hsa-mir-6721, hsa-mir-6724-2, hsa-mir-6724-3, hsa-mir-6736, hsa-mir-6737,
hsa-mir-6754, hsa-mir-6756, hsa-mir-6764, hsa-mir-6770-2, hsa-mir-6775, hsa-mir-6782, hsa-mir-6796, hsa-mir-6810, hsa-mir-6833, hsa-mir-6842, hsa-mir-6859-2, hsa-mir-6863, hsa-mir-7-2, hsa-mir-7107, hsa-mir-7112, hsa-mir-7845, hsa-mir-7854, hsa-mir-8075, hsa-mir-8076, hsa-mir-9-1, hsa-mir-9-3, hsa-mir-938, hsa-mir-9851, hsa-mir-9903

Level 2: binding at a promoter supported by high-throughput data (557):
hsa-mir-548a-3, hsa-mir-4745, hsa-mir-613, hsa-mir-550a-1, hsa-mir-4742, hsa-mir-4795, hsa-mir-146a, hsa-mir-6768, hsa-mir-454, hsa-mir-3175, hsa-mir-6783, hsa-mir-648, hsa-mir-7705, hsa-mir-326, hsa-mir-6781, hsa-mir-6505, hsa-mir-578, hsa-mir-569, hsa-mir-4700, hsa-mir-93, hsa-mir-4663, hsa-mir-6816, hsa-mir-614, hsa-mir-586, hsa-mir-320b-2,
hsa-mir-6762, hsa-mir-1293, hsa-let-7f-2, hsa-mir-1227, hsa-mir-1304, hsa-mir-659, hsa-mir-18a, hsa-mir-647, hsa-mir-3163, hsa-mir-3692, hsa-mir-4786, hsa-mir-1256, hsa-mir-877, hsa-mir-6891, hsa-mir-3179-1, hsa-mir-1825, hsa-mir-6817, hsa-mir-652, hsa-mir-6866, hsa-mir-3655, hsa-mir-1181, hsa-mir-1278, hsa-mir-628, hsa-mir-6761, hsa-mir-556,
hsa-mir-4641, hsa-mir-5687, hsa-mir-6766, hsa-mir-320a, hsa-mir-544b, hsa-mir-873, hsa-mir-4517, hsa-mir-623, hsa-mir-1296, hsa-mir-98, hsa-mir-130a, hsa-mir-1281, hsa-mir-6859-3, hsa-mir-6825, hsa-mir-4503, hsa-mir-193a, hsa-mir-101-2, hsa-let-7f-1, hsa-mir-4769, hsa-mir-588, hsa-mir-103a-1, hsa-mir-597, hsa-mir-6871, hsa-mir-6859-1, hsa-mir-365b,
hsa-mir-6727, hsa-mir-30e, hsa-mir-4444-1, hsa-mir-6790, hsa-mir-6822, hsa-mir-3939, hsa-mir-1343, hsa-mir-6818, hsa-mir-4691, hsa-mir-423, hsa-mir-4673, hsa-mir-4263, hsa-mir-550a-2, hsa-mir-6873, hsa-mir-6837, hsa-mir-4730, hsa-mir-30b, hsa-mir-627, hsa-mir-4659a, hsa-mir-6862-2, hsa-mir-7106, hsa-mir-6824, hsa-mir-7974, hsa-mir-5697, hsa-mir-19a,
hsa-mir-1236, hsa-mir-548d-1, hsa-mir-5585, hsa-mir-6869, hsa-mir-191, hsa-mir-340, hsa-mir-5091, hsa-mir-626, hsa-mir-6125, hsa-mir-6802, hsa-mir-6728, hsa-mir-4753, hsa-mir-17, hsa-mir-548al, hsa-mir-3140, hsa-mir-3610, hsa-mir-6832, hsa-mir-3614, hsa-mir-1302-4, hsa-mir-5588, hsa-mir-6821, hsa-mir-1539, hsa-mir-4459, hsa-mir-6885, hsa-mir-6750,
hsa-mir-6840, hsa-mir-3162, hsa-mir-3912, hsa-mir-26a-2, hsa-mir-6890, hsa-mir-5001, hsa-mir-6798, hsa-mir-6803, hsa-mir-6844, hsa-mir-3653, hsa-mir-548as, hsa-mir-8086, hsa-mir-6501, hsa-mir-6516, hsa-mir-1288, hsa-mir-4470, hsa-mir-4296, hsa-mir-6755, hsa-mir-6801, hsa-mir-1289-1, hsa-mir-4512, hsa-mir-548l, hsa-mir-548aw, hsa-mir-3158-1, hsa-mir-1183,
hsa-mir-5088, hsa-mir-3064, hsa-mir-1243, hsa-mir-611, hsa-mir-4519, hsa-mir-3153, hsa-mir-5009, hsa-mir-6752, hsa-mir-6855, hsa-mir-15b, hsa-mir-6848, hsa-mir-5089, hsa-mir-6508, hsa-mir-1284, hsa-mir-4687, hsa-mir-3173, hsa-mir-4448, hsa-mir-6748, hsa-mir-6742, hsa-mir-6506, hsa-mir-6868, hsa-mir-4306, hsa-mir-5706, hsa-mir-5047, hsa-mir-7108,
hsa-mir-4639, hsa-mir-571, hsa-mir-3680-1, hsa-mir-4515, hsa-mir-640, hsa-mir-591, hsa-mir-4427, hsa-mir-6733, hsa-mir-6838, hsa-mir-1254-1, hsa-mir-6512, hsa-mir-221, hsa-mir-6875, hsa-mir-3192, hsa-mir-1267, hsa-let-7a-2, hsa-mir-3120, hsa-mir-567, hsa-mir-1303, hsa-mir-6075, hsa-mir-4766, hsa-mir-1287, hsa-mir-6850, hsa-mir-8055, hsa-mir-3150a,
hsa-mir-562, hsa-mir-6879, hsa-mir-4782, hsa-mir-103a-2, hsa-mir-499a, hsa-mir-125b-2, hsa-mir-638, hsa-mir-6797, hsa-mir-2909, hsa-mir-3136, hsa-mir-5695, hsa-mir-600, hsa-mir-361, hsa-mir-598, hsa-mir-3122, hsa-mir-6511b-1, hsa-mir-4779, hsa-mir-3936, hsa-mir-548ar, hsa-mir-4796, hsa-mir-100, hsa-mir-1306, hsa-mir-5581, hsa-mir-155, hsa-mir-3115,
hsa-mir-933, hsa-mir-6776, hsa-mir-6511b-2, hsa-mir-6804, hsa-mir-1909, hsa-mir-3680-2, hsa-mir-3157, hsa-mir-664a, hsa-mir-943, hsa-mir-3667, hsa-mir-624, hsa-mir-106b, hsa-mir-555, hsa-mir-551b, hsa-mir-7110, hsa-mir-101-1, hsa-mir-6888, hsa-mir-92b, hsa-mir-6726, hsa-mir-4749, hsa-mir-6827, hsa-mir-6845, hsa-mir-3657, hsa-mir-6806, hsa-mir-4741,
hsa-mir-6780b, hsa-mir-3611, hsa-mir-140, hsa-mir-4467, hsa-mir-147b, hsa-mir-6770-1, hsa-mir-4744, hsa-mir-6070, hsa-mir-7856, hsa-mir-7113, hsa-mir-671, hsa-mir-4765, hsa-mir-3917, hsa-mir-3942, hsa-let-7a-1, hsa-mir-6767, hsa-mir-3181, hsa-mir-486-1, hsa-mir-4999, hsa-mir-7851, hsa-mir-3944, hsa-mir-8082, hsa-mir-6812, hsa-mir-3691, hsa-mir-6511a-1,
hsa-mir-548ac, hsa-mir-643, hsa-mir-8077, hsa-mir-491, hsa-mir-3116-1, hsa-mir-582, hsa-mir-4799, hsa-mir-5094, hsa-mir-1226, hsa-mir-4500, hsa-mir-548o-2, hsa-let-7d, hsa-mir-4762, hsa-mir-621, hsa-mir-579, hsa-mir-107, hsa-mir-4748, hsa-mir-6807, hsa-mir-4706, hsa-mir-7109, hsa-mir-1302-5, hsa-mir-10a, hsa-mir-636, hsa-mir-607, hsa-mir-4504,
hsa-mir-4438, hsa-mir-4781, hsa-mir-3620, hsa-mir-186, hsa-mir-3142, hsa-let-7c, hsa-mir-4751, hsa-mir-6849, hsa-mir-6834, hsa-mir-28, hsa-mir-4676, hsa-mir-641, hsa-mir-4729, hsa-mir-6759, hsa-mir-1248, hsa-mir-3618, hsa-mir-1255b-2, hsa-mir-1291, hsa-mir-3135a, hsa-mir-2110, hsa-let-7g, hsa-mir-6509, hsa-mir-6857, hsa-mir-548u, hsa-mir-4666a,
hsa-mir-1266, hsa-mir-1276, hsa-mir-548t, hsa-mir-3155a, hsa-mir-4756, hsa-mir-324, hsa-mir-574, hsa-mir-3973, hsa-mir-6853, hsa-mir-1908, hsa-mir-3652, hsa-mir-4654, hsa-mir-6851, hsa-mir-4439, hsa-mir-3916, hsa-mir-30c-1, hsa-mir-148a, hsa-mir-4633, hsa-mir-4738, hsa-mir-620, hsa-mir-4804, hsa-mir-4685, hsa-mir-4458, hsa-mir-6878, hsa-mir-4657,
hsa-mir-19b-1, hsa-mir-1204, hsa-mir-4784, hsa-mir-484, hsa-mir-761, hsa-mir-6739, hsa-mir-4469, hsa-mir-7843, hsa-mir-6749, hsa-mir-6854, hsa-mir-939, hsa-mir-3654, hsa-mir-3199-2, hsa-mir-6847, hsa-mir-765, hsa-mir-6789, hsa-mir-6884, hsa-mir-6079, hsa-mir-6734, hsa-mir-554, hsa-mir-564, hsa-mir-744, hsa-mir-6793, hsa-mir-6894, hsa-mir-4681,
hsa-mir-6882, hsa-mir-6846, hsa-mir-99a, hsa-mir-644a, hsa-mir-609, hsa-mir-33a, hsa-mir-6856, hsa-mir-6780a, hsa-mir-4750, hsa-mir-922, hsa-mir-583, hsa-mir-4434, hsa-mir-3615, hsa-mir-1322, hsa-mir-548b, hsa-mir-6835, hsa-mir-378j, hsa-mir-5000, hsa-mir-3658, hsa-mir-30d, hsa-mir-590, hsa-mir-6740, hsa-mir-2116, hsa-mir-4480, hsa-mir-425,
hsa-mir-4771-2, hsa-mir-6747, hsa-mir-2277, hsa-mir-1178, hsa-mir-3651, hsa-mir-3138, hsa-mir-3193, hsa-mir-4453, hsa-mir-3165, hsa-mir-3179-4, hsa-mir-7-1, hsa-mir-6862-1, hsa-mir-4315-2, hsa-mir-581, hsa-mir-6758, hsa-mir-1302-11, hsa-mir-8072, hsa-mir-4677, hsa-mir-589, hsa-mir-5187, hsa-mir-6800, hsa-mir-3126, hsa-mir-4424, hsa-mir-6515, hsa-mir-25,
hsa-mir-4422, hsa-mir-4292, hsa-mir-6889, hsa-mir-5582, hsa-mir-4664, hsa-mir-7157, hsa-mir-301b, hsa-mir-1273d, hsa-mir-4651, hsa-mir-3671, hsa-mir-92a-1, hsa-mir-4797, hsa-mir-762, hsa-mir-4258, hsa-mir-1285-1, hsa-mir-4774, hsa-mir-1203, hsa-mir-7161, hsa-mir-6852, hsa-mir-1262, hsa-mir-548e, hsa-mir-3128, hsa-mir-6133, hsa-mir-1180, hsa-mir-548at,
hsa-mir-4646, hsa-mir-3684, hsa-mir-301a, hsa-mir-4793, hsa-mir-632, hsa-mir-6770-3, hsa-mir-6839, hsa-mir-580, hsa-mir-550a-3, hsa-mir-6877, hsa-mir-223, hsa-mir-6751, hsa-mir-559, hsa-mir-3662, hsa-mir-3146, hsa-mir-1914, hsa-mir-6874, hsa-mir-3677, hsa-mir-635, hsa-mir-6741, hsa-mir-4511, hsa-mir-4723, hsa-mir-6831, hsa-mir-4326, hsa-mir-339,
hsa-mir-4707, hsa-mir-630, hsa-mir-3909, hsa-mir-1277, hsa-mir-876, hsa-let-7i, hsa-mir-4295, hsa-mir-6865, hsa-mir-4672, hsa-mir-616, hsa-mir-130b, hsa-mir-1238, hsa-mir-148b, hsa-mir-6769a, hsa-mir-625, hsa-mir-593, hsa-mir-4523, hsa-mir-6864, hsa-mir-31, hsa-mir-4721, hsa-mir-6719, hsa-mir-1292, hsa-mir-664b, hsa-mir-5010, hsa-mir-1268b,
hsa-mir-4647, hsa-mir-222, hsa-mir-6735, hsa-mir-4644, hsa-mir-3656, hsa-mir-3607, hsa-mir-3130-2, hsa-mir-576, hsa-mir-2278, hsa-mir-4727, hsa-mir-20a, hsa-mir-4658, hsa-mir-6895, hsa-mir-8063, hsa-mir-4655, hsa-mir-5006, hsa-mir-940, hsa-mir-561, hsa-mir-558, hsa-mir-151a, hsa-mir-6785, hsa-mir-6514, hsa-mir-4315-1, hsa-mir-4498, hsa-mir-378e,
hsa-mir-3941, hsa-mir-3137, hsa-mir-553, hsa-mir-3605, hsa-mir-3198-2, hsa-mir-5096, hsa-mir-32, hsa-mir-1273c, hsa-mir-4761, hsa-mir-6861, hsa-mir-6826, hsa-mir-7976, hsa-mir-7111, hsa-mir-3121, hsa-mir-6786, hsa-mir-4720, hsa-mir-378d-2, hsa-mir-4725, hsa-mir-3160-1, hsa-mir-937, hsa-mir-1307, hsa-mir-6743, hsa-mir-16-2, hsa-mir-4642, hsa-mir-3978,
hsa-mir-4482, hsa-mir-4668, hsa-mir-5090, hsa-mir-3177, hsa-mir-942, hsa-mir-6893, hsa-mir-6729

Transcription factor: RUVBL2 (RuvB like AAA ATPase 2)
